# ISOQUINE

Organism: Homo sapiens
Source: Probes & Drugs

Targets (7):
- CYP1A2 (cytochrome P450 family 1 subfamily A member 2): biochemical pActivity 4.64
- CYP2C19 (cytochrome P450 family 2 subfamily C member 19): biochemical pActivity 4.41
- CYP2C8 (cytochrome P450 family 2 subfamily C member 8): biochemical pActivity 4.89
- CYP2C9 (cytochrome P450 family 2 subfamily C member 9): biochemical pActivity 4.12
- CYP2D6 (cytochrome P450 family 2 subfamily D member 6 (gene/pseudogene)): biochemical pActivity 5.16
- CYP3A4 (cytochrome P450 family 3 subfamily A member 4): biochemical pActivity 5.1
- KCNH2 (potassium voltage-gated channel subfamily H member 2): biochemical pActivity 5.41
